Organism: Macaca mulatta
Source: Gene Ontology annotations
Aspect: biological process
Evidence codes: IBA biological aspect of ancestor; IEA electronic annotation; ISS sequence or structural similarity

Genes annotated directly (1):
- F2R (coagulation factor II thrombin receptor): involved in, IEA; ISS

Genes annotated directly: involved in, IEA (5):
FGB, FGG, HRH1, FGA, HRH2

Genes annotated directly: involved in, IBA (7):
- OXTR (oxytocin receptor)
- AVPR1B (arginine vasopressin receptor 1B)
- TBXA2R (thromboxane A2 receptor)
- AVP (arginine vasopressin)
- ADRA1D (adrenoceptor alpha 1D)
- AVPR2 (arginine vasopressin receptor 2)
- AVPR1A (arginine vasopressin receptor 1A)

Further genes annotated to more specific terms (2):
UTS2R, OXGR1

GO term: positive regulation of vasoconstriction
Any process that activates or increases the frequency, rate or extent of vasoconstriction.
Identifier: GO:0045907
Synonyms: up regulation of vasoconstriction; up-regulation of vasoconstriction; upregulation of vasoconstriction
Parent terms: is a regulation of vasoconstriction; is a positive regulation of multicellular organismal process
Regulates: positively regulates vasoconstriction
Child terms with annotated genes: positive regulation of vascular associated smooth muscle contraction (2)
